Organism: Homo sapiens
Source: Harmonizome dataset PFOCR Pathway Figure Associations 2024
Set type: pathway
Association: protein-pathway associations extracted from figures in published literature
Measurement: association by literature curation

Genes (19):
- BCAR1 (BCAR1 scaffold protein, Cas family member)
- CDK3 (cyclin dependent kinase 3)
- CDK7 (cyclin dependent kinase 7)
- EGFR (epidermal growth factor receptor)
- ERRFI1 (ERBB receptor feedback inhibitor 1)
- GAB1 (GRB2 associated binding protein 1)
- GJA1 (gap junction protein alpha 1)
- MAPK1 (mitogen-activated protein kinase 1)
- NEDD9 (neural precursor cell expressed, developmentally down-regulated 9)
- PKP4 (plakophilin 4)
- PLCG1 (phospholipase C gamma 1)
- PRKCA (protein kinase C alpha)
- PTK2 (protein tyrosine kinase 2)
- PXN (paxillin)
- SDC2 (syndecan 2)
- SHB (SH2 domain containing adaptor protein B)
- SRC (SRC proto-oncogene, non-receptor tyrosine kinase)
- STAT5B (signal transducer and activator of transcription 5B)
- TNS3 (tensin 3)

Gene set: PMC3049961__F8
Analysis of phosphotyrosine signaling in glioblastoma identifies STAT5 as a novel downstream target of ΔEGFR (Pathway Figure Optical Character Recognition, )
Study: PMC3049961
Link: https://pfocr.wikipathways.org/figures/PMC3049961__F8.html
